# P-type transmembrane transporter activity

Organism: Candida albicans SC5314
Source: Gene Ontology annotations
Aspect: molecular function
Evidence codes: IEA electronic annotation

Primary active transporter that auto-phosphorylates (hence P) at a key conserved aspartate residue, generating a conformational change that allows transport of the substrate. Hydrolysis of the phosphorylated Asp residue, catalyzed by the actuator (A) domain, results in another state with occluded substrates. Upon dissociation of Mg2+ and Pi, the enzyme reverts to the initial state, in which the counter-transported substrate is released into the cytosol.

Genes annotated directly (1):
- CAALFM_C202490CA (putative acid anhydride hydrolase): enables, IEA

Further genes annotated to more specific terms (8):
- CCC2 (Cu(2+)-transporting P-type ATPase)
- CRP1 (Crp1p)
- ENA2 (Na(+)-exporting P-type ATPase)
- ENA21 (Ena21p)
- PMA1 (H(+)-exporting P2-type ATPase)
- PMC1 (calcium-transporting ATPase)
- PMR1 (Ca(2+)/Mn(2+)-transporting P-type ATPase)
- SPF1 (ion-transporting P-type ATPase)

Identifier: GO:0140358
Synonyms: E1-E2 ATPase; P-type ATPase
Parent terms: is a ATPase-coupled transmembrane transporter activity
Child terms with annotated genes: P-type ion transporter activity (9)
